Organism: Homo sapiens
Source: ChEA3, ARCHS4 co-expression library
Content: the 300 genes whose expression follows the factor's most closely across public RNA-seq samples

Co-expressed genes (300):
HOXB3, HOXB9, HOXB6, HOXB8, ABCB10P4, PRAME, HOXB5, ADAMTS14, CPED1, CTR9, PHF19, CIZ1, PRRC2A, NUP214, MDC1, OR51B4, RHOXF2, GAGE1, ALDH1A2, SMTN, SSX1, GAGE2E, PHRF1, DGCR8, KCNH2,
FAM178B, VARS1, SAGE1, HOXB2, PKN3, OR51B5, HNRNPUL1, RPL23AP42, ABL1, HIRA, HNRNPL, RABGGTB, PTGER4, HCFC1, U2AF2, ADAMTSL4, SF3A2, CTCFL, CDC45, DAZAP1, POM121, MDN1, AK2, UBR4, SNX18P1Y,
RCC1, KMT2D, KMT5A, NOC2L, VWDE, ZMYM2, ATXN2L, BAG6, KIFC1, GATA1, SUPT6H, TAF15, UBAC1, YBX1, PPIL2, RPL23AP47, PSMB7P1, HOXC4, MTA2, INCENP, GNL3, UBAP2, LMNB2, MEIOB, SRRM2,
RANBP1, UBAP2L, FAR2P4, ZNF598, RPL7A, PBX2, ATAD3A, FOXD1, HOXA3, PKLR, HIC2, SETP5, FCGR2A, NOP14, SPPL2B, KDM5C, LRRC59, LDB1, HOXB7, ACIN1, NOP56, PA2G4, PFAS, GCN1, MAZ,
KPNB1, ILF3, SSRP1, ACTN4, LMNB1, PRPF19, ERF, GAGE2A, MED15, RHAG, AHSA2P, CHD4, PPM1F, CSAG1, SNRPA, ANP32A, GTSF1, POLE, SRCAP, HMGA1, HBZ, XKR3, CYCSP45, TRRAP, SCAND3,
SZRD1, PRPF8, NDUFS6, AKT1S1, ANKRD52, ZNF23, UBTF, GANAB, NSD2, VENTXP3, CCAR1, EEF2, FUS, PCBP2, DDX39B, DDX11, RAVER1, SYMPK, PIM1, KIF2C, HK1, GATAD2A, GABRE, CRKL, POM121C,
FBXL19, PRR12, NCAPG2, KMT2B, NCOR2, PRKCSH, KHSRP, ANP32B, SLC4A2, INPPL1, EIF4G1, PABPC4, MAGEA3, SF3A1, NUP210, HNRNPU, DDX21, YDJC, PTPN23, CARM1, MTA1, SND1, SETD1A, SSX2, HNRNPUL2,
BLTP2, ZDHHC8, PIEZO1, GMPPB, CNOT3, RPL4, TRIM28, CDT1, ERCC6, GTPBP2, HOXA6, NMU, NOL6, HOXC6, PSMD3, HOXA5, INO80E, TAOK2, MAGEA12, HNRNPA3, CAD, PICALM, CPSF1, SFPQ, GSE1,
NUP153, SMC4, WASH5P, CIC, SRRT, DNM2, SPEN, SMC1A, CHAF1A, HBE1, UBE2S, NUP205, ATN1, AKT2, LONP1, LARP1, CCNQ, UBN1, DHX37, HDGF, HOXD3, POLD1, IPO7, RPL12, TICRR,
SART1, FBRS, TBX18, DDB1, CHERP, SCAF1, HMX3, CT45A10, ALYREF, STX16, PASD1, PFDN6, MAGEA6, PRKDC, NBPF6, USP48, PPP6R1, MAGEC2, PKN1, EXO1, AK4P6, RBMX, SIGLEC26P, RAI1, BAZ1B,
SF1, MAGEB1, CHPF2, LENG8, TCF3, IQGAP3, CAPN15, PTMS, RCC2, HES7, FADS1, RPS2, ZNF768, NCAPD2, PI4KAP2, UBE2L3, SNRNP200, DSCR8, GIGYF1, PAGE5, PHB2, RUMY4, HUWE1, WBP1, TPX2,
EIF3B, TSSK5P, RUMY3, SPN, SCRIB, PES1, RAB35, ZC3H7B, DPP9, SNRNP70, FBL, STAT5A, CT55, REPIN1, IRAK1, HNRNPD, RNF40, ZNF777, SYNGAP1, WASH6P, REXO1, RECQL4, CPSF7, BAZ2A, PABPC1

Transcription factor: HOXB4 (homeobox B4)
